Organism: Homo sapiens
Source: DSigDB
Evidence: approved drug, PubChem bioassay activity

Targets (23):
- MAP4K2 (mitogen-activated protein kinase kinase kinase kinase 2)
- PAFAH1B3 (platelet activating factor acetylhydrolase 1b catalytic subunit 3)
- MDM2 (MDM2 proto-oncogene)
- CYP2D6 (cytochrome P450 family 2 subfamily D member 6 (gene/pseudogene))
- ABCB1 (ATP binding cassette subfamily B member 1)
- PPARG (peroxisome proliferator activated receptor gamma)
- CYP3A4 (cytochrome P450 family 3 subfamily A member 4): Potency 12.5893 uM
- IL1B (interleukin 1 beta)
- KCNH2 (potassium voltage-gated channel subfamily H member 2): Potency 15.8489 uM
- TDP1 (tyrosyl-DNA phosphodiesterase 1): Potency 20.5962 uM
- MCHR1 (melanin concentrating hormone receptor 1)
- CYP19A1 (cytochrome P450 family 19 subfamily A member 1): Potency 30.6379 uM
- NLRP1 (NLR family pyrin domain containing 1)
- IDH1 (isocitrate dehydrogenase (NADP(+)) 1): Potency 18.3564 uM
- MDM4 (MDM4 regulator of p53)
- TLR3 (toll like receptor 3)
- AR (androgen receptor): Potency 34.6654 uM; Potency 43.2771 uM
- SLC6A2 (solute carrier family 6 member 2)
- DRD3 (dopamine receptor D3)
- NR1H4 (nuclear receptor subfamily 1 group H member 4): Potency 48.9662 uM
- NPBWR1 (neuropeptides B and W receptor 1)
- CHRM5 (cholinergic receptor muscarinic 5)
- DRD1 (dopamine receptor D1)

Compound: Maprotiline hydrochloride
